Organism: Homo sapiens
Source: miEAA, miRPathDB Reactome mature

microRNAs (39):
- hsa-miR-493-3p
- hsa-miR-6853-5p
- hsa-miR-125a-5p
- hsa-miR-6760-5p
- hsa-miR-146a-5p
- hsa-miR-6766-5p
- hsa-miR-9-3p
- hsa-miR-668-3p
- hsa-miR-21-5p
- hsa-miR-302d-5p
- hsa-miR-6716-5p
- hsa-miR-34b-3p
- hsa-miR-34a-5p
- hsa-miR-3152-3p
- hsa-miR-214-3p
- hsa-miR-200b-3p
- hsa-miR-2054
- hsa-miR-624-5p
- hsa-miR-146b-5p
- hsa-miR-579-3p
- hsa-miR-6510-5p
- hsa-miR-5696
- hsa-miR-106a-5p
- hsa-miR-302b-5p
- hsa-miR-6756-5p
- hsa-miR-3134
- hsa-miR-195-5p
- hsa-miR-664b-3p
- hsa-miR-185-5p
- hsa-miR-17-5p
- hsa-miR-4744
- hsa-miR-4509
- hsa-miR-2114-5p
- hsa-miR-584-5p
- hsa-miR-451a
- hsa-miR-1178-3p
- hsa-miR-892b
- hsa-miR-15a-5p
- hsa-miR-423-3p

microRNA set: MyD88 dependent cascade initiated on endosome
